Organism: Homo sapiens
Source: Biocyc, Enrichment Map gene sets

Genes (3):
UPB1, DPYD, DPYS

Pathway: thymine degradation
Identifier: PWY-6430
